Organism: Pseudomonas aeruginosa PAO1
Source: Gene Ontology annotations
Aspect: molecular function
Evidence codes: IDA direct assay; IEA electronic annotation

Genes annotated directly (4):
- mutM (formamidopyrimidine-DNA glycosylase): enables, IEA
- nuh (nonspecific ribonucleoside hydrolase): enables, IEA
- PA4923 (hypothetical protein): enables, IDA PMID:29901273
- ung (uracil-DNA glycosylase): enables, IEA

Further genes annotated to more specific terms (14):
- alkA (DNA-3-methyladenine glycosidase II)
- amn (AMP nucleosidase)
- mutY (A/G-specific adenine glycosylase)
- nth (endonuclease III)
- PA0093 (hypothetical protein)
- PA0144 (hypothetical protein)
- PA0145 (hypothetical protein)
- PA1193 (hypothetical protein)
- PA1746 (hypothetical protein)
- PA2844 (hypothetical protein)
- PA3615 (hypothetical protein)
- PA4010 (3-methyladenine DNA glycosylase)
- PA4115 (hypothetical protein)
- tag (DNA-3-methyladenine glycosidase I)

GO term: hydrolase activity, hydrolyzing N-glycosyl compounds
Catalysis of the hydrolysis of any N-glycosyl bond.
Identifier: GO:0016799
Parent terms: is a hydrolase activity, acting on glycosyl bonds
Child terms with annotated genes: NAD+ nucleosidase activity (1); purine nucleosidase activity (1); AMP nucleosidase activity (4); DNA N-glycosylase activity (9); pyrimidine-5'-nucleotide nucleosidase activity (1); NADP+ nucleosidase activity (1); ribosylpyrimidine nucleosidase activity (1); 5-hydroxymethyl-dUMP N-hydrolase activity (2); cytokinin riboside 5'-monophosphate phosphoribohydrolase activity (1); ADP-ribosylglutamate-[protein] hydrolase activity (1)
